GOCC_INNER_MITOCHONDRIAL_MEMBRANE_PROTEIN_COMPLEX
Homo sapiens, MSigDB 2026.2.Hs, GO cellular component

inner mitochondrial membrane protein complex

Exact source: GO:0098800

Members (56):
NDUFAF1 IMMP2L COA1 TIMM22 AFG3L2 TIMM23 MICU1 TIMM10B IMMT TMEM126B SLC25A6 PAM16 TIMM9 ACAD9 MCUB DNAJC15 DNAJC19 GRPEL1 SMDT1 GRPEL2 CHCHD3 APOOL ROMO1 IMMP1L HSPA9
MPC2 TIMM44 PHB2 MICOS10 TMEM186 MICOS13 TIMM23B CHCHD6 MPC1L TIMM17A SPG7 TIMM21 MTX2 AGK TIMM17B TIMM50 TIMM10 DNAJC11 MICU2 MTX3 PHB1 PDSS1 PDSS2 CHCHD10 TIMM29
ECSIT SAMM50 APOO MICU3 MCU MTX1
